dopaminergic neuron differentiation (GO:0071542)
Danio rerio, FishEnrichr library GO Biological Process GeneRIF Predicted zscore

Set type: genes predicted for the term from their co-expression with genes already linked to it

Genes (73):
- asic1a (acid sensing ion channel subunit 1a)
- snap25a (synaptosome associated protein 25a)
- vamp2 (vesicle-associated membrane protein 2)
- mycbp2 (MYC binding protein 2)
- ctnnb1 (catenin beta 1)
- dmxl2 (Dmx like 2)
- kif1b (kinesin family member 1B)
- otx2b (orthodenticle homeobox 2b)
- cdk5r1b (cyclin dependent kinase 5, regulatory subunit 1b (p35))
- synj1 (synaptojanin 1)
- clcn2b (chloride voltage-gated channel 2b)
- en2a (engrailed homeobox 2a)
- pak1 (p21 protein (Cdc42/Rac)-activated kinase 1)
- slc6a5 (solute carrier family 6 member 5)
- cacna1aa (calcium voltage-gated channel subunit alpha1 Aa)
- apc (APC regulator of WNT signaling pathway)
- maptb (microtubule-associated protein tau b)
- cplx2a (complexin 2a)
- ntrk3a (neurotrophic tyrosine kinase, receptor, type 3a)
- shox (shox homeobox)
- ldb2a (LIM domain binding 2a)
- arhgap1 (Rho GTPase activating protein 1)
- epha4a (eph receptor A4a)
- kif3a (kinesin family member 3A)
- nkx2.4b (NK2 homeobox 4b)
- glra1 (glycine receptor, alpha 1)
- slc1a2b (solute carrier family 1 member 2b)
- islr2 (immunoglobulin superfamily containing leucine rich repeat 2)
- pth2 (parathyroid hormone 2)
- lef1 (lymphoid enhancer binding factor 1)
- pdcd4b (programmed cell death 4b)
- appa (amyloid beta precursor protein a)
- kirrel1b (kirre like nephrin family adhesion molecule 1b)
- mab21l1 (mab-21-like 1)
- otpb (orthopedia homeobox b)
- clstn1 (calsyntenin 1)
- dlx1a (distal-less homeobox 1a)
- slc4a4a (solute carrier family 4 member 4a)
- nrxn2a (neurexin 2a)
- ndrg4 (NDRG family member 4)
- ewsr1a (EWS RNA binding protein 1a)
- gabrb2a (gamma-aminobutyric acid type A receptor subunit beta2a)
- gsk3ba (glycogen synthase kinase 3 beta, genome duplicate a)
- map1b (microtubule-associated protein 1B)
- kidins220b (kinase D interacting substrate 220b)
- zbtb33 (zinc finger and BTB domain containing 33)
- camk2g1 (calcium/calmodulin dependent protein kinase II gamma 1)
- nr2f2 (nuclear receptor subfamily 2, group F, member 2)
- ccdc136b (coiled-coil domain containing 136b)
- crhb (corticotropin releasing hormone b)
- six3b (SIX homeobox 3b)
- elavl4 (ELAV like RNA binding protein 4)
- scn8aa (sodium channel, voltage gated, type VIII, alpha subunit a)
- ebf3a (EBF transcription factor 3a)
- appb (amyloid beta precursor protein b)
- cdh2 (cadherin 2, type 1, N-cadherin (neuronal))
- sptan1 (spectrin alpha, non-erythrocytic 1)
- cntn1b (contactin 1b)
- mapk8ip3 (mitogen-activated protein kinase 8 interacting protein 3)
- arnt2 (aryl hydrocarbon receptor nuclear translocator 2)
- pcdh17 (protocadherin 17)
- macf1a (microtubule actin crosslinking factor 1a)
- mul2 (mitochondrial E3 ubiquitin protein ligase 2)
- chn1 (chimerin 1)
- zbtb4 (zinc finger and BTB domain containing 4)
- nr2f1a (nuclear receptor subfamily 2, group F, member 1a)
- atp6v1b2b (ATPase H+ transporting V1 subunit B2b)
- fus (FUS DNA/RNA binding protein)
- sox4a (SRY-box transcription factor 4a)
- abrab (actin binding Rho activating protein b)
- ppp3ca (protein phosphatase 3, catalytic subunit, alpha isozyme)
- gphna (gephyrin a)
- atp6v0cb (ATPase H+ transporting V0 subunit cb)
